ASIP (Homo sapiens): relations recorded in curated interaction databases

ASIP interacts with APBB2 (BioGRID) [PMID 33961781]; ATRN (BioGRID) [PMID 33961781]; F11R (HPRD) [PMID 11447115]; GRN (BioGRID) [PMID 33961781]; HSPA5 (BioGRID) [PMID 33961781]; MC1R (HPRD) [PMID 9058374]; MC2R (HPRD) [PMID 9058374]; MC3R (HPRD) [PMID 9058374]; MC4R (HPRD) [PMID 9058374]; MC5R (HPRD) [PMID 9058374]; MIPEP (BioGRID) [PMID 33961781]; PPP3CC (BioGRID) [PMID 33961781]; SNX18 (BioGRID) [PMID 33961781]; SORL1 (BioGRID) [PMID 33961781].